Organism: Danio rerio
Source: Gene Ontology annotations
Aspect: biological process
Evidence codes: IEA electronic annotation

Genes annotated directly (1):
- urad (ureidoimidazoline (2-oxo-4-hydroxy-4-carboxy-5-) decarboxylase): involved in, IEA

Further genes annotated to more specific terms (2):
allc zgc:103559

GO term: allantoin metabolic process
The chemical reactions and pathways involving allantoin, (2,5-dioxo-4-imidazolidinyl)urea, an intermediate or end product of purine catabolism.
Identifier: GO:0000255
Synonyms: allantoin metabolism
Parent terms: is a metabolic process
Child terms with annotated genes: allantoin catabolic process (2)
